cristae formation (GO:0042407)
Caenorhabditis elegans, WormEnrichr library GO Biological Process AutoRIF

Set type: genes linked to the term through PubMed papers that mention both

Genes (9):
immt-2, lrk-1, dyn-1, moma-1, ced-9, misc-1, lin-35, chch-3, immt-1
